Compound: FCE-22716
Species: Homo sapiens
Database: Probes & Drugs

Targets (12):
- ADRA1A (adrenoceptor alpha 1A): biochemical pActivity 6.89
- ADRA1B (adrenoceptor alpha 1B): biochemical pActivity 6.89
- ADRA1D (adrenoceptor alpha 1D): biochemical pActivity 6.89
- ADRA2A (adrenoceptor alpha 2A): biochemical pActivity 6.77
- ADRA2B (adrenoceptor alpha 2B): biochemical pActivity 6.77
- ADRA2C (adrenoceptor alpha 2C): biochemical pActivity 6.77
- DRD1 (dopamine receptor D1): biochemical pActivity 5.66
- DRD2 (dopamine receptor D2): biochemical pActivity 5.95
- HTR1A (5-hydroxytryptamine receptor 1A): biochemical pActivity 6.14
- HTR2A (5-hydroxytryptamine receptor 2A): biochemical pActivity 6.57
- HTR2B (5-hydroxytryptamine receptor 2B): biochemical pActivity 6.57
- HTR2C (5-hydroxytryptamine receptor 2C): biochemical pActivity 6.57
